Organism: Canis lupus familiaris
Source: Gene Ontology annotations
Aspect: biological process
Evidence codes: IBA biological aspect of ancestor; IEA electronic annotation

Genes annotated directly (3):
- HARS1: involved in, IEA; IBA
- A0A8I3Q698: involved in, IBA; IEA
- HARS2: involved in, IEA

GO term: histidyl-tRNA aminoacylation
The process of coupling histidine to histidyl-tRNA, catalyzed by histidyl-tRNA synthetase. The histidyl-tRNA synthetase is a class-II synthetase. The activated amino acid is transferred to the 3''-OH group of a histidine-accetping tRNA.
Identifier: GO:0006427
Parent terms: is a tRNA aminoacylation for protein translation
